# leukopenia

Organism: Xenopus laevis
Source: Alliance of Genome Resources disease annotations
Evidence codes: IEA electronic annotation

A leukocyte disorder that is characterized by a decrease in the number of white blood cells (leukocytes) found in the blood, which places individuals at increased risk of infection.

Associated genes (15):
- csf3.L (colony stimulating factor 3 L homeolog): implicated via orthology, IEA based on CSF3 (Hsa)
- csf3.S (colony stimulating factor 3 S homeolog): implicated via orthology, IEA based on CSF3 (Hsa)
- cxcr4.L (C-X-C motif chemokine receptor 4 L homeolog): implicated via orthology, IEA based on CXCR4 (Hsa)
- cxcr4.S (C-X-C motif chemokine receptor 4 S homeolog): implicated via orthology, IEA based on CXCR4 (Hsa)
- cyp2c8.2.L (cytochrome P450, family 2, subfamily C, polypeptide 8, gene 2 L homeolog): implicated via orthology, IEA based on CYP2C8 (Hsa)
- cyp2c8.L (cytochrome P450, family 2, subfamily C, polypeptide 8, gene 1 L homeolog): implicated via orthology, IEA based on CYP2C8 (Hsa)
- cyp2c8.S (cytochrome P450, family 2, subfamily C, polypeptide 8, gene 1 S homeolog): implicated via orthology, IEA based on CYP2C8 (Hsa)
- cyp3a5.L (cytochrome P450 family 3 subfamily A member 5 L homeolog): implicated via orthology, IEA based on CYP3A5 (Hsa)
- gstm1.S (glutathione S-transferase mu 1 S homeolog): implicated via orthology, IEA based on GSTM1 (Hsa)
- gstp1.L (glutathione S-transferase pi 1 L homeolog): implicated via orthology, IEA based on GSTP1 (Hsa)
- gstt1.L (glutathione S-transferase theta 1 L homeolog): implicated via orthology, IEA based on GSTT1 (Hsa)
- il1b.L (interleukin 1 beta L homeolog): implicated via orthology, IEA based on IL1B (Hsa)
- il1b.S (interleukin 1 beta S homeolog): implicated via orthology, IEA based on IL1B (Hsa)
- plat.L (plasminogen activator, tissue L homeolog): marker via orthology, IEA based on PLAT (Hsa)
- tpmt.L (thiopurine S-methyltransferase L homeolog): implicated via orthology, IEA based on TPMT (Hsa)

Further genes annotated to more specific terms (62):
- abcc2.L (ATP binding cassette subfamily C member 2 L homeolog)
- ace.L (angiotensin I converting enzyme L homeolog)
- ak2.L (adenylate kinase 2 L homeolog)
- ak2.S (adenylate kinase 2 S homeolog)
- ap3b1.L (adaptor related protein complex 3 subunit beta 1 L homeolog)
- c5.L (complement C5 L homeolog)
- clpb.L (ClpB family mitochondrial disaggregase L homeolog)
- copz1.L (COPI coat complex subunit zeta 1 L homeolog)
- copz1.S (COPI coat complex subunit zeta 1 S homeolog)
- crp.2.L (C-reactive protein, pentraxin-related, gene 2 L homeolog)
- crp.2.S (C-reactive protein, pentraxin-related, gene 2 S homeolog)
- crp.4.L (C-reactive protein, pentraxin-related, gene 4 L homeolog)
- crp.L (C-reactive protein, pentraxin-related L homeolog)
- csf3r.L (colony stimulating factor 3 receptor L homeolog)
- dpyd.L (dihydropyrimidine dehydrogenase L homeolog)
- ercc1.L (excision repair cross-complementation group 1 L homeolog)
- ercc2.L (excision repair cross-complementation group 2 L homeolog)
- g6pc3.L (glucose 6 phosphatase, catalytic 3 L homeolog)
- gata1.L (GATA binding protein 1 L homeolog)
- gata1.S (GATA binding protein 1 S homeolog)
- gfi1.L (growth factor independent 1 transcription repressor L homeolog)
- gfi1.S (growth factor independent 1 transcription repressor S homeolog)
- hax1.L (HCLS1 associated protein X-1 L homeolog)
- hyou1.L (hypoxia up-regulated 1 L homeolog)
- hyou1.S (hypoxia up-regulated 1 S homeolog)
- itpa.L (inosine triphosphatase L homeolog)
- itpa.S (inosine triphosphatase S homeolog)
- jagn1.L (jagunal homolog 1 L homeolog)
- jagn1.S (jagunal homolog 1 S homeolog)
- magt1.L (magnesium transporter 1 L homeolog)
- magt1.S (magnesium transporter 1 S homeolog)
- mbl2.L (mannose binding lectin 2 L homeolog)
- mdm2.L (MDM2 proto-oncogene L homeolog)
- mdm2.S (MDM2 proto-oncogene S homeolog)
- mki67.L (marker of proliferation Ki-67 L homeolog)
- mki67.S (marker of proliferation Ki-67 S homeolog)
- pold1.L (polymerase (DNA directed), delta 1, catalytic subunit L homeolog)
- sec61a1.L (Sec61 translocon alpha 1 subunit L homeolog)
- sec61a1.S (Sec61 translocon alpha 1 subunit S homeolog)
- slco1b3.L (solute carrier organic anion transporter family member 1B3 L homeolog)
- slco1b3.S (solute carrier organic anion transporter family member 1B3 S homeolog)
- sod2.L (superoxide dismutase 2 L homeolog)
- sod2.S (superoxide dismutase 2 S homeolog)
- srp54.L (signal recognition particle 54kDa L homeolog)
- srp54.S (signal recognition particle 54kDa S homeolog)
- srp68.L (signal recognition particle 68kDa L homeolog)
- srp68.S (signal recognition particle 68kDa S homeolog)
- stat2.L (signal transducer and activator of transcription 2 L homeolog)
- stat2.S (signal transducer and activator of transcription 2 S homeolog)
- tert.L (telomerase reverse transcriptase L homeolog)
- tnf.L (tumor necrosis factor L homeolog)
- tnf.S (tumor necrosis factor S homeolog)
- tp53.L (tumor protein p53 L homeolog)
- tp53.S (tumor protein p53 S homeolog)
- usb1.L (U6 snRNA biogenesis phosphodiesterase 1 L homeolog)
- vps45.S (vacuolar protein sorting 45 homolog S homeolog)
- was.L (WASP actin nucleation promoting factor L homeolog)
- was.S (WASP actin nucleation promoting factor S homeolog)
- wdr1.L (WD repeat domain 1 L homeolog)
- wdr1.S (WD repeat domain 1 S homeolog)
- wipf1.L (WAS/WASL interacting protein family member 1 L homeolog)
- wipf1.S (WAS/WASL interacting protein family member 1 S homeolog)

Identifier: DOID:615
Synonyms: leucopenia; leukocytopenia; leukocytopenias; leukopenias
Parent terms: is a leukocyte disease
Child terms with annotated genes: reticular dysgenesis (2); agranulocytosis (64); lymphopenia (12)
